# ceramide 1-phosphate transport

Organism: Rattus norvegicus
Source: Gene Ontology annotations
Aspect: biological process
Evidence codes: IEA electronic annotation; ISO sequence orthology; ISS sequence or structural similarity

The directed movement of a ceramide 1-phosphate into, out of or within a cell, or between cells, by means of some agent such as a transporter or pore.

Genes annotated directly (1):
- Cptp (ceramide-1-phosphate transfer protein): involved in, ISS; ISO

Genes annotated directly: involved in, IEA (5):
- Gltp (glycolipid transfer protein)
- Mttp (microsomal triglyceride transfer protein)
- Gltpd2 (glycolipid transfer protein domain containing 2)
- ENSRNOG00000064148
- Plekha8 (pleckstrin homology domain containing A8)

Identifier: GO:1902389
Parent terms: is a phospholipid transport; is a ceramide transport
